PD-172939
Homo sapiens, Probes & Drugs

Targets (6):
- ADORA2B (adenosine A2b receptor): biochemical pActivity 5.99
- ADRA2A (adrenoceptor alpha 2A): biochemical pActivity 6.9
- DRD2 (dopamine receptor D2): cellular pActivity 5.56
- DRD4 (dopamine receptor D4): cellular pActivity 7.38
- HTR1A (5-hydroxytryptamine receptor 1A): biochemical pActivity 6.28
- HTR2A (5-hydroxytryptamine receptor 2A): biochemical pActivity 7.44
